Myofibroblast
Homo sapiens, Enrichr library Jensen TISSUES

Set type: genes or proteins expressed in a tissue or cell type
Resource: http://tissues.jensenlab.org/

Genes (74):
SMN1, TGFB2, IL6, COL1A2, MYH11, CXCL12, CD68, MMP3, MMP13, PDGFRB, GLI2, MRTFA, IL1B, FBLN2, NOX4, CALD1, TIMP1, SPP1, MMP14, TIMP2, PTPRC, KRT19, FGF19, SMTN, COL1A1,
S100A4, SMAD2, VEGFA, MMP2, MYOCD, SNAI1, CCL2, TGFB3, CCN2, TAGLN, CLTC, TNC, EDN1, HGF, CTNNB1, CDH1, PPARG, CDH11, CREB3L2, ELN, PDGFB, SRF, TGFBR1, SMAD3, CDH2,
HBA1, ACTA1, ACTA2, AKT1, POSTN, MMP1, TGFB1, THY1, PDGFA, GJA1, FGF2, CD34, SMAD7, MMP9, TNF, SERPINH1, DCN, TSC2, TPM3, KERA, KIT, SERPINE1, ALK, RHOA
